Cell type: Endothelial cell, Heart
Species: Mus musculus
Database: CellMarker 2.0
Cell Ontology: CL:0000115
Papers: Molecular cloning and expression of murine vascular endothelial-cadherin in early stage development of cardiovascular system. Blood 1996 (PMID 8555485) | Single-Cell Sequencing of the Healthy and Diseased Heart Reveals Cytoskeleton-Associated Protein 4 as a New Modulator of Fibroblasts Activation. Circulation 2018 (PMID 29386203) | Single-cell expression profiling reveals dynamic flux of cardiac stromal, vascular and immune cells in health and injury. eLife 2019 (PMID 30912746) | Mouse HSA+ immature cardiomyocytes persist in the adult heart and expand after ischemic injury. PLoS biology 2019 (PMID 31246945) | Novel technique for the simultaneous isolation of cardiac fibroblasts and epicardial stromal cells from the infarcted murine heart. Cardiovascular research 2019 (PMID 31504244) | Single-Cell RNA Sequencing to Dissect the Immunological Network of Autoimmune Myocarditis. Circulation 2020 (PMID 32431172) | Single-Cell RNA Sequencing Unveils Unique Transcriptomic Signatures of Organ-Specific Endothelial Cells. Circulation 2020 (PMID 32929989) | Cardiomyocytes stimulate angiogenesis after ischemic injury in a ZEB2-dependent manner. Nature communications 2021 (PMID 33398012)
Tissue: Heart
Condition: normal

Marker genes (26):
- Kdr (kinase insert domain protein receptor): experiment (PMID 30912746, 34152268)
- Epas1 (endothelial PAS domain protein 1): experiment (PMID 29386203)
- Ednrb (endothelin receptor type B): experiment (PMID 29386203)
- Gpihbp1 (GPI-anchored HDL-binding protein 1): experiment (PMID 35222420)
- Tek (TEK receptor tyrosine kinase): experiment (PMID 34152268)
- Nr2f2 (nuclear receptor subfamily 2, group F, member 2): experiment (PMID 35222420)
- Pecam1 (platelet/endothelial cell adhesion molecule 1): review (PMID 31504244)
- Cavl: experiment (PMID 32929989)
- Emcn (endomucin): experiment (PMID 29386203)
- Sox17 (SRY (sex determining region Y)-box 17): experiment (PMID 30912746)
- Cdh5 (cadherin 5): experiment (PMID 32929989, 33514719, 35222420)
- Vwf (Von Willebrand factor): experiment (PMID 33514719, 34152268)
- Flt1 (FMS-like tyrosine kinase 1): experiment (PMID 29386203)
- Stmn2 (stathmin-like 2): experiment (PMID 35222420)
- Vcam1 (vascular cell adhesion molecule 1): experiment (PMID 35222420)
- Acta2 (actin alpha 2, smooth muscle, aorta): experiment (PMID 35222420)
- Tie1 (tyrosine kinase with immunoglobulin-like and EGF-like domains 1): experiment (PMID 29386203)
- Vegf1: experiment (PMID 33398012)
- Cd300lg (CD300 molecule like family member G): experiment (PMID 35222420)
- Egfl7 (EGF-like domain 7): experiment (PMID 29386203)
- Fabp4 (fatty acid binding protein 4, adipocyte): experiment (PMID 29386203)
- Mcam (melanoma cell adhesion molecule): experiment (PMID 30912746)
- VE-cadherin: experiment (PMID 8555485)
- Cd34 (CD34 antigen): experiment (PMID 32431172)
- Efnb: experiment (PMID 30912746)
- Ehd3 (EH-domain containing 3): experiment (PMID 32929989)
